Ehlers-Danlos syndrome
Homo sapiens, DISEASES (Jensen lab), knowledge channel; confidence from 1 to 5

A collagen disease that is characterized by extremely flexible joints, elastic skin, and excessive bruising caused by a heritable defect in collagen synthesis, which leads to marked healing difficulties. EDS has five cardinal signs, which may be present to some degree in all of the subtypes. These five cardinal signs are skin fragility, blood vessel fragility, skin hyperelasticity, joint hypermobility, and characteristic subcutaneous nodules.

Identifier: DOID:13359
Synonyms: cutis elastica; cutis hyperelastica; Ehlers Danlos Disease; elastic skin
Parent terms: is a syndrome; is a vascular hemostatic disease; is a collagen disease; is a Skin Abnormalities; is a Genetic Skin Diseases
Child terms with annotated genes: X-linked cardiac valvular dysplasia (1)

Genes annotated directly (4):
- COL12A1 (collagen type XII alpha 1 chain): confidence 5, MedlinePlus
- PRDM5 (PR/SET domain 5): confidence 5, MedlinePlus
- THBS2 (thrombospondin 2): confidence 4, UniProtKB-KW
- ZNF469 (zinc finger protein 469): confidence 5, MedlinePlus

Genes annotated directly: confidence 5, MedlinePlus | confidence 4, UniProtKB-KW (17):
- ADAMTS2 (ADAM metallopeptidase with thrombospondin type 1 motif 2)
- AEBP1 (AE binding protein 1)
- B3GALT6 (beta-1,3-galactosyltransferase 6)
- B4GALT7 (beta-1,4-galactosyltransferase 7)
- C1R (complement C1r)
- C1S (complement C1s)
- CHST14 (carbohydrate sulfotransferase 14)
- COL1A1 (collagen type I alpha 1 chain)
- COL1A2 (collagen type I alpha 2 chain)
- COL3A1 (collagen type III alpha 1 chain)
- COL5A1 (collagen type V alpha 1 chain)
- COL5A2 (collagen type V alpha 2 chain)
- DSE (dermatan sulfate epimerase)
- FKBP14 (FKBP prolyl isomerase 14)
- PLOD1 (procollagen-lysine,2-oxoglutarate 5-dioxygenase 1)
- SLC39A13 (solute carrier family 39 member 13)
- TNXB (tenascin XB)

Further genes annotated to more specific terms (1):
FLNA
